Transcription factor: SP1 (Sp1 transcription factor)
Organism: Homo sapiens
Source: TFLink, small- and large-scale evidence (part 1 of 5)

Targets (16693):
PIPOX, P2RX7, PUF60, CEP290, RCCD1, PRKG1, CHM, UCN3, OXA1L, FAM25A, PYGL, ADORA2A, CDHR1, LCA5, ZMAT1, SMIM5, R3HDM1, UTP20, MMADHC, MANEA, MCUB, DIO3, URM1, AK4, SULT1B1,
FSD2, FOXO3, G6PC3, RIOK1, SPACA6, TCIM, CACNA1C, ACTL8, OTX2, RPE, GPSM1, BLOC1S6, RBSN, TSR3, PNPO, TNS2, MTHFD2L, TMEM68, AMFR, SGSM2, TMEM248, VAMP2, SLC52A2, PDGFRA, LOXL1,
RACGAP1, CYP1A2, CYREN, NUTF2, KLHL25, SUGT1, UCN2, DSG2, CSRP1, RERG, ERVMER34-1, RINT1, GPR108, GRIP2, SRPX2, PAQR4, PTPRS, ONECUT1, HOXA11, ASPSCR1, SSH1, F3, SLC5A3, CLHC1, SNX22,
ADAMTS3, PYROXD2, FAR1, PPP4R3A, RNF121, DYNC2I2, MAPK8IP1, CLTA, M1AP, FXR2, NUDT19, ST8SIA2, VPS45, UBE2E2, FOLR1, MORN1, KLLN, RBM25, ERGIC3, APOA5, TMEM225B, ACTN4, MXI1, CHRNA2, APBB2,
ASB13, SORCS2, ANKRD53, ATP5F1C, CDC16, SP1, EXOSC10, NTMT1, ZNF117, NEIL2, RASIP1, DAZL, HSD17B3, HS3ST1, GIGYF1, RSBN1L, ZBED5, ARID1B, FAM161A, SAP30L, IL5, STMN2, TRABD2B, VCF1, RIN2,
RAB22A, ART4, LRP2, SLC25A16, RBFOX3, B3GNT2, EDN2, GALR2, USP5, MTFR2, ARHGAP30, SLC27A3, SLC71A3P, TMPPE, CXorf38, PDLIM2, PAIP2, FBH1, RAB25, FGFBP2, CA10, SLC33A1, SCN3B, FBRS, PLEKHO2,
NKAIN3, RAB29, PIGZ, FBXW2, UBTD2, TMEM51, MYL6B, TOM1, CDK7, MEX3C, AP4E1, KCNG3, SOX13, IDH2, CGAS, ATP11B, VASN, ACSS1, TNFSF12, PRCC, FAM78B, EHD4, CCT4, MYH7B, LMTK1,
RPP38, SEH1L, ADGRD1, EGLN1, LMBR1, RACK1, CEACAM8, ANKUB1, ITGB1BP1, LAMP1, EMC7, DHFR, SLC25A36, TRAJ27, R3HCC1L, MRPS10, ANGPTL8, TAL2, TMEM190, PDCD11, NUMA1, MRPS25, SACM1L, BTG2, HTR7,
NALCN, PRR16, PI4KB, C8orf48, MBP, HORMAD1, PSTPIP2, ATF7IP2, MCIDAS, NSD2, IFT122, EXOC3L4, CCL27, TMEM176B, CRYGN, EMX1, RBM43, CCNC, INSC, FOXC2, CIMAP1B, EEF1A1, PRSS42P, RBPMS2, TARS2,
RPIA, RCHY1, MRS2, ATP8B2, GCFC2, SRGN, EIF2S3, PHC1, CCT3, ZMYM4, BTNL8, PDGFB, POGLUT2, PPP2R5E, PREP, CBY2, CXCR3, RFNG, ERH, HDHD3, POLE, LAT2, B3GNT9, CCDC88B, BNC2,
ZNF555, PCDH17, CCT2, KIF18A, GABPB2, TOLLIP, SPAG5, ETV2, MGAT4C, PPP1CB, CLUH, RUBCN, MESP2, IL2RB, EXTL2, ZNF596, HSD17B11, ZNF143, ST3GAL4, MPP2, TPD52, FAAH2, PDHX, ASF1A, BRD4,
PSME1, DYDC1, PSMD10, ARMH3, UBE2F-SCLY, TRPC4, ALS2, IQUB, TSACC, ITFG2, ACAD8, REEP3, DBNDD2, PAEP, PPP1R13L, KIF5B, PSKH2, SAE1, SPATA17, PRLR, AKIRIN2, NOP10, PKP3, ZNF844, MAPRE1,
NUP155, PTX3, CLDN18, STT3B, SHC3, NKX6-2, ZNF730, FGD1, POM121C, ALDH3B1, BAD, GAB2, PHF24, CD59, AKAIN1, PLCZ1, CDH26, MAEA, SUDS3, MISP3, GULP1, PRR36, KLK9, HOXD10, CIMIP2B,
DCAKD, IGSF9, RAD52, C20orf144, CD164L2, FUT6, NKD1, POLR2I, PFN3, TNFAIP3, INO80B-WBP1, GIT1, SYNJ1, SLC22A12, AQP2, NHSL3, GJB7, AKAP19, ZBTB16, ZFAND1, PINX1, HDC, IL17B, VAMP7, CKS2,
IGKV1OR2-108, COX18, CASP10, OPRL1, SBK1, C10orf143, WDR13, SLC25A6, PHLDA1, RBBP7, SYNC, AANAT, DUSP16, RAB38, KXD1, NLRC4, MOXD1, SLC20A2, RPS13, TBK1, TMEM263, IL1A, CD52, IQCE, SLC28A2,
AHCTF1, NOL3, MOSPD2, IL15, HOXB13, C3orf52, EYS, ANGPT4, ELP5, ZNF461, ALG1L2, ARHGDIA, FAN1, AKR1B1, SHOX2, AEN, CXCL6, NAALADL2, ACKR2, ANKRD39, CCDC102B, BANF1, SLC27A5, MRPL48, LINS1,
ZNF695, OSBPL5, B4GALNT1, RNF130, SIX2, PTBP3, MTERF1, FSCN1, FASN, MSRB1, NECTIN4, HEY2, SACK1D, TRAPPC10, CD74, NRG1, PEX6, EIF4B, MTDH, PRDX5, IGLL5, PNLIPRP1, A1BG, CNPY4, CXXC1,
TRBJ2-6, TRABD, MYT1, TBXA2R, CACNG7, NEUROD2, NLE1, PVALEF, ASB9, RUNX1, SLCO4A1, FLACC1, NKIRAS1, EWSR1, TIMM50, SLK, MT4, RPP30, CELF1, TSPAN8, FBXO30, KCNH5, FNTB, RAD50, ERCC5,
LCOR, PGAP1, RD3, ATP13A1, FOXP3, CLEC2B, PMEL, ADAD1, CTSD, TRIM5, WIF1, COL15A1, SPINK4, ENO2, XKR5, LAMB3, RUVBL1, C6orf62, ZNF362, RPRD1B, NAT2, TIPE3, TRAF2, MRGBP, ALG14,
ZNF548, SF3B3, DNHD1, CMTM7, NARS1, RTKN, CEACAM21, MDP1, TBC1D19, GET3, HMX2, PMS1, MYL7, HNRNPA2B1, SFN, SLC2A4RG, GPI, AACS, COLGALT1, RHBDD2, GMIP, PURG, MFSD2B, BHLHA15, TAF1D,
PSMD5, DPP8, RIMS2, GRM7, MLXIP, TUBD1, SRP72, NDUFS8, HKDC1, APMAP, MRI1, NDFIP2, NVL, CEACAM18, MFSD6, GPC1, TIMELESS, KCND3, COL4A6, VTA1, GSX2, KDF1, KRTAP10-12, PRSS27, RAB44,
OLIG3, TMPRSS11D, EPG5, SATB1, COPG2, AP5B1, C18orf21, YIPF5, GPR173, MAGEA8, STIM2, NKX1-2, KCNK10, GREB1, CLDN16, SFT2D3, PDF, NXPE3, N4BP2, ALS2CL, EGR4, NPRL2, LHFPL2, ZMAT3, SULF1,
POM121L2, PDCD2L, GRIA2, ORC3, CHP1, DAG1, EVPL, ALG1, LSM12, UBXN4, CHCHD1, NPY5R, ANKRD62, ZYX, TRNP1, UBE2Q2, TRPC1, IGF2R, TRAIP, LDAF1, RAPGEF3, PLCL1, RP2, NXPH4, B4GAT1,
PRIMPOL, PAX9, PRDX6, DCDC2, MTHFD1, RPL23A, PIGA, ZC3H6, AXIN2, GOLM1, FICD, ADCYAP1R1, FUT7, ANGPTL1, PRRG2, FRMD8, BRD7, BUD31, TINCR, SMC5, GMFG, USF2, PPP3CA, CASP7, COLEC10,
CTSA, ARHGAP11A, PGRMC1, NR1I3, RHNO1, KLHL29, ATXN2, FGF1, UGCG, KATNIP, NT5C2, MSH4, C10orf105, DDX11, OS9, SRR, CAPN3, UVRAG, ETNPPL, KIF5C, ITGAL, FANCD2, USP25, NFIB, HMG20A,
EPB41L1, ADAM23, THAP6, MCEE, OFD1, NINL, TCTA, RARS2, TMEM169, IKBKG, FGF7, KIF19, MAPK11, GPER1, CD33, PAN2, GLIS3, SOD3, PLBD1, GRSF1, SNCB, RNF20, FOXI3, IGLJ7, ZNF786,
UXT, C1orf167, TELO2, CNKSR1, FTMT, MTTP, PIK3R1, XPR1, GPR39, MAFA, COPS2, CACFD1, CD80, ASB2, PPIL1, ADGRG7, PCTP, DCPH1, LAMB2, TNFSF13, HTRA3, CD8B2, CAB39L, PAFAH1B3, GNB2,
LPCAT2, RAPH1, SERINC3, PRDX3, ZNF141, ZNF710, EIF2B1, GRIK3, ZNF608, PLXNA1, SLC66A3, RIDA, OGDH, KLK7, CAPN14, MLLT1, CA2, ITGB8, RERE, KIR3DX1, ZNF865, SIN3A, GLYR1, GALNTL6, PARVG,
MYO7A, PKHD1L1, DPM1, UMAD1, POP5, GOPC, BMAL1, CLDND2, PLA2G4A, TWNK, EPS8L1, SENP2, SLC24A3, TSGA10, GIMAP5, RERGL, GABRG3, NKAPD1, CD5, TMEM126A, FES, C14orf39, APOC2, NTM, RRAGA,
SEC61G, SLC16A6, SULT1A1, VWF, PPP1R3B, FOXH1, PPIC, SLAMF1, PRUNE1, CNR2, SAMD10, EMC9, SACK1E, MTREX, MOGAT3, MT2A, TRDV3, PCDHAC1, SLCO1B1, DOCK4, PRIM2, GLI2, TRIM27, MLPH, APOC3,
RBM12B, PLSCR1, S100A4, RPL3, ALCAM, DUS1L, NPAS1, PLIN4, CSDE1, TMEM106C, EPC1, AMZ1, KISS1R, CCSAP, THG1L, MMP14, ZNF547, NAT16, GIMAP7, FUS, RFFL, HTRA2, ZNF224, DAPP1, APH1B,
PRKACA, CAMKK1, SIGMAR1, BOD1L2, IGLV1-51, KBTBD12, NAP1L4, TRAPPC11, NXN, RIN3, GLRX3, MPIG6B, PPY, ENO4, FOXR1, TTC9B, CDT1, FOXE1, ATXN7L3, TIMM44, CRYZ, EIF4E3, OSGIN2, HOXD8, NUP160,
TUBB2B, FAM167B, PTDSS1, NRIP2, DNAJB14, IKZF3, CSNK1G2, INKA2, TTC38, BRD9, ZNF438, NOL9, IL19, GLTP, ZNF444, IQCB1, CHRNE, SKOR2, C2CD2, SSBP3, ASCC3, SACK1B, PCDH10, PRPS1, PRDM10,
DNAAF9, GBP6, C21orf58, TAF5L, ASTN2, DIS3L2, EML5, LLGL1, FADS1, ACSF3, TNIK, LDAH, ALOX12, SEPTIN2, UBA7, PBRM1, EYA3, VPS52, DNAJC21, GLYATL2, ISYNA1, ERICH6, STRIP2, TVP23B, TRIM58,
DCLK1, KLHL21, RIOX1, GCHFR, ZNF232, TSSK2, SLC49A3, PTPRN2, MEX3D, ARPIN-AP3S2, RND1, NUDT21, DRC1, MAN1C1, SRC, DRD4, PHF10, GFUS, MISFA, MAP1S, DNAJC25-GNG10, MTMR1, SLC22A5, SAMTOR, ZNF699,
GGN, TMED10, PDIK1L, PISD, ICA1L, EIF3L, FAM163A, WFDC2, RBM33, TXNRD3, ADAMTS5, HOXA4, HPX, ZCCHC8, DYNLL2, MFAP1, PIP5K1B, GYPC, ARL4D, EIF2AK3, CRMP1, RIGI, ASL, DKK1, DGKG,
IFNGR1, SLC6A16, ZC3H12D, TEAD2, TUSC2, ZFP30, IGFBP7, DGCR8, RTBDN, DDX51, EPHB4, TMED6, B3GNT7, BPIFB2, JCAD, QARS1, POLR3D, KIF2A, WHRN, SLC39A10, ITPA, TUBA8, ANKRD2, GLI3, MAP3K3,
LSM8, LEO1, GLB1L3, KIF14, SYCE2, BCL2L13, AGFG1, FAXDC2, TEX52, EEF1AKMT3, TBC1D5, FSIP1, MAP4K2, RBM27, SLC35F2, RBX1, TLK2, ALDH8A1, KCNJ4, GALT, HBS1L, EXT1, IL10RB, EXTL1, IRS4,
LEP, TBATA, APBB1IP, THTPA, MLKL, MIMS1, RPL14, LSR, AHSA2P, ZNF260, SRGAP1, PXN, PYGM, PLTP, ZNF30, MYO5C, LRP5L, HMGN5, MDM2, SCRT2, LETMD1, LRRC2, FARSB, KDM1A, ZNF414,
PPEF1, TRMT61A, RASL11B, WDTC1, GMEB1, LARP4B, AKAP5, CYP27B1, KCNE5, MYO18B, FLNB, MARCHF9, TCN2, COX4I1, GRWD1, CEACAM1, FGF2, STYX, UBASH3A, PCM1, VWA1, TFCP2, SULT4A1, PIGR, ZNF267,
CNTN4, TRMT10A, GLE1, PRXL2C, TSPAN33, EYA4, ZNF263, MAPK6, SLC37A2, RPL7L1, RHOU, ADIPOQ, ANXA11, ACTR3B, SNX29, COL6A3, TFAP4, VAV1, PTGR1, HTD2, COL4A5, ZNF700, PGLS, SLCO6A1, CFAP161,
TAB2, VPS18, TGM4, ARHGAP17, NMRAL1, ORM2, TMLHE, FARP1, TUT1, PHPT1, WDR18, SEC62, EYA2, HOXB8, ANKEF1, CDK2, WDR38, MAK, FCAMR, RAB31, USP43, PHTF1, SEC14L4, TMEM65, ACSS2,
TLN1, HELZ2, DNM1L, NKX2-8, CCL15-CCL14, ERVW-1, PARD3B, MEGF8, TREM1, XTBD1, CHD9, ARHGEF10L, IAPP, GRID2IP, NAV3, KANK4, EIF4ENIF1, STPG1, THSD7A, ATG2B, CUEDC2, SENP3-EIF4A1, PANK4, IL1RAPL2, KCNJ5,
RPL37A, CCDC78, E2F8, TCIRG1, BMPR2, SLIRP, SLC26A11, GINS3, TCF12, TRAPPC2, MUC5AC, PDE6D, SHISA5, SEZ6L, HPCAL1, TM4SF19, YWHAG, RNF217, RPUSD2, PRPS2, EFEMP2, ADGRL1, ELFN1, ZNF625-ZNF20, SMOC2,
SLC34A2, TFR2, ZDHHC20, TMEM238, HNRNPH3, NECTIN1, LRRC4B, CDX2, MACIR, TM9SF3, ZNF284, MCF2L, TNFRSF21, CPZ, SEMA7A, GNS, MAGED2, BEX4, LGALS8, ADAM29, PRDM8, CRBN, SPX, TM7SF2, ADH6,
SLC6A18, C11orf65, SPAG1, MASP1, CHD1, FXYD6, APOA2, GTF2H4, CHADL, ZNF629, OVOL2, CARMIL1, TSC22D1, KIRREL1, DSCAM, KAZN, TMEM237, CCNB3, EPS15, PUM2, SPEF1, SNRPN, FAM120A, MEIS3, NDUFAF3,
BCL7A, MBD2, STRIP1, ARMH2, COMMD9, PTCD1, SPOCK3, DTNBP1, CXCL2, PRR15, STX19, TBX6, IGLV2-14, ARL11, TBL1XR1, GRHL2, MRPL47, RGS2, TMEM231, ICE1, VTN, KL, ARL17A, PARVA, DDX46,
EXOSC6, KCNK18, EIF3J, ADGRD2, PVALB, TMEM266, GOLT1A, CNDP1, OPHN1, ATF2, TMEM184A, AAMP, TMEM120A, ARPC5L, SOBP, TRAJ12, ZNF718, ZNF879, METTL3, ELOVL3, CDKN2B, EDC4, CCDC110, WNT8B, SDS,
LSM7, F13A1, EPHX4, CYP2C9, EXD3, CYP2C8, ZFP41, ACTR3, FADD, CENPH, SYNDIG1, YPEL4, PBX1, GLUL, DES, ATXN1L, HSPA1L, SMIM43, NUP205, FAM9C, FAM228A, CD48, ACSBG2, HSD17B1, CILP,
VDAC1, GPATCH1, PRND, NLGN1, HSF4, NFKBIZ, RICTOR, MAS1, LCK, RNF187, CC2D2B, UNC13B, RCOR1, CDS2, MED6, PDCD4, FUOM, ARV1, TMED8, NPHS1, MYL12B, LBR, KRTAP2-4, JOSD1, UNC79,
UGT1A4, NMNAT2, EEF1AKMT1, GEMIN7, SF3B5, POLR2D, CPA4, AHDC1, DYDC2, THBS1, PURB, DPH2, LGI2, EPHA6, GAS2L3, SEC14L5, HEPN1, CDK10, AUNIP, CCDC174, HOGA1, MCHR1, RPS7, OTUB1, NENF,
PSMD12, PARD3, ARFGEF1, NELFB, CD1D, LRP3, TESK2, PNPT1, ILDR1, PPP1R2, CEP128, PLXNC1, KLHL23, ACTR10, ZNF365, POLR1E, ZNF248, TAF7, TENM2, CELF5, ELP6, IPMK, MRPL54, IVL, SMU1,
KCNIP3, USP19, NOX4, TGFBR3L, COP1, BLMH, KIF6, SMIM22, NSMCE2, TSEN15, IARS1, TMEM168, HSD11B2, CHL1, MRPL24, ITPRID1, COL16A1, STXBP1, LRP5, IL3, S100A9, GNL3L, DUSP15, PCDH18, CCDC15,
KIAA0825, MAPK12, TLR2, PROCR, GNPDA2, IL18BP, PROZ, ARID3B, WFIKKN2, HTRA1, MRPS24, FGF5, PSMB7, RSRC1, LNP1, SLC25A11, C1orf210, TPCN2, NFE2L2, ZNF589, GALNT5, UBE2W, UQCR10, GRPEL1, ZIC5,
GCGR, WNT3, SCFD1, SLC16A11, POLDIP2, PDE7A, IL7, TSPYL6, SLC3A1, DMXL1, ENHO, SLC5A5, INHA, CEP120, DRC8, NT5C3B, LEF1, PLOD1, TRAJ35, SLC7A5, CCNI2, NUCB2, TFDP2, GPR63, ZCCHC7,
CDIPT, NBPF12, JAKMIP2, S1PR5, TMEM200B, CASP1, GPR78, VASH1, FAM117A, KAT7, FAM20A, SLC5A6, VAV2, NKAP, AGTPBP1, RUNDC3B, RREB1, ABCB4, TRAPPC14, GPR156, YBX3, TMEM278, GP1BA, PPM1M, SLC25A10,
HIPK2, SLC52A3, EXOC3, TMEM204, RASGRP1, CPNE7, ZNF100, ATP6V1A, CYP7A1, HAUS7, MYL3, EXOSC7, ATF3, TNFSF9, MINK1, JRKL, CASKIN2, PGM5, RPL27A, RABL2A, SBSPON, PGAM2, NSUN6, DEGS1, NCK2,
ZNF790, RANBP1, CCDC62, TNNI1, LRRC8B, SLC25A48, CCDC74A, TRPM8, CCDC127, CAPRIN2, PHTF2, MYO15A, LGR5, KMT2B, MLIP, DMRT1, LSM2, TBX20, SPRING, ZBTB24, EBAG9, JAK2, RXRA, KAAG1, STAT6,
USH1C, ATP13A4, AUP1, ELL2, STX12, CENPQ, GBP5, H2BC12, PCNX2, OPRD1, PNISR, MOB4, SPATA18, FAM156A, NFIA, TRAV10, PDCD10, GPAA1, LARP1, KNDC1, RAB11FIP4, TNNC1, PLCXD1, MATN2, CCDC194,
NSA2, TFEB, HSPA1B, EPHX3, ARHGAP28, D2HGDH, EMX2, GRAMD2A, PTGES2, DNAH3, CORO1C, PCSK7, RTN2, H2BC21, RBM11, RIMS4, CCNB2, RPS24, CERT1, ZSCAN5A, GOLPH3L, CAPN8, GRB7, SMIM10L2B, AQP4,
MOGAT1, KRT4, ADARB2, CEACAM5, ACOX1, CPT1B, ZNF613, TNFAIP1, COL4A4, SBNO2, AMT, RUNX1T1, CIMIP5, CHKB, MADD, PRMT2, NEIL1, ZC3H15, SIRT5, HPS1, CLDN19, GDI2, ALG2, CENPVL3, SLC5A1,
GNAO1, NEU3, NDUFAF6, ADIRF, MINDY1, LAMA5, IFITM1, ZDHHC16, GPR17, SCYGR1, SULT2B1, NFU1, PAM16, HSD11B1L, KRCC1, PPP3CB, AP5Z1, EPOR, NOL11, SLC43A1, ABCC4, CASP3, PGLYRP4, CAPS2, CARM1,
DERPC, EMG1, BOD1L1, SLC20A1, CRTAP, AP1B1, NFYB, AQP11, FN1, PALM, TEX28, RSRP1, RFX5, BROX, DDX23, KRTAP3-1, GOT2, C12orf76, MS4A5, SYT5, CASTOR3P, TAF11, MYO5A, SNX19, WDR41,
FGL1, LRATD2, NUMB, NDUFA5, UCKL1, TTC27, NUP107, SRGAP3, HECTD2, ESAM, KHDC1, NEURL1, ARX, SAPCD2, NDUFC2, UBE2E1, ZBTB42, PNMA1, RNF43, HOOK2, ATG101, C1orf226, ADAP2, PLCB1, TSPAN18,
BRWD3, ITGB1BP2, CCDC8, ERAS, LRRC32, IPO13, DNAJC4, HEG1, RNF44, TNFAIP2, SENP7, RC3H2, ATP2B2, CTBP1, MLH1, PIWIL4, KCNG4, TGFBR1, SOX12, ATG14, PBLD, LYPD6B, ABHD14A, PSTK, SNAP23,
PLEKHA2, FUBP3, ANKRD1, DHX37, PDE4A, SPP1, CDK5R2, ARID3C, UST, HEBP1, MIF4GD, PPM1J, CENPS, TBC1D12, CIMAP2, ECHS1, SAFB, CHMP1B, TRIM41, MMEL1, MAGED1, CACNA1S, RRP7A, SETMAR, MAD1L1,
OLFML2A, MARCHF7, ODF2, SAMD4A, NOTCH3, PAK1, FLRT3, STMP1, EGFL6, C2orf81, NFATC2, GIMAP1, STARD3, MPHOSPH6, TGFBR3, TBC1D2B, ZC2HC1A, AIMP2, MALL, MDH2, DYNC1I2, IL20RB, SHPRH, SGTB, CHTF18,
OSGEPL1, MAP4K1, OSR2, INTS13, IGF2BP3, ZNF853, MEPCE, DHRS4, MNX1, STAT5A, RPAIN, ALX4, KCNH6, AHCY, TNFRSF11B, TEKT4, BCL2L1, PSMB4, OLFM2, PPM1L, TP53, RAP1GDS1, PSEN1, MYLK2, GRIN1,
TBC1D9B, FAM86B1, CDK5RAP3, ZSCAN10, ILF3, COQ5, STAM, GPR153, KLK1, SCLT1, INTS6L, IK, MNAT1, S100A11, CDK16, KLHDC10, ARL8A, CCER1, RNASE1, HSD17B12, API5, KRABD4, C9, SAR1B, EFNB1,
DHTKD1, AP4B1, CFD, SMC6, POMK, SZRD1, LAMA2, CFAP184, LIAT1, SACK1A, ERN2, SLC60A2, H2AZ1, SETD6, MTRF1, MOB3A, PBDC1, TBPL1, PDPK1, ARL5A, C19orf67, CEP126, ITGB3, PYGO1, DEPTOR,
PHOX2A, BAZ2A, CHAMP1, RASSF2, IFNAR1, SLC39A3, SSC5D, KIFC1, IMMP1L, IL2RG, RAP2B, BRMS1, TRIM21, LRRN1, GNMT, GALK2, CST2, HOXD13, DLGAP3, CLIC6, SLC6A17, PRSS55, SYCP2, STK31, CATSPERQ,
CAMKMT, HCRT, DHX38, COQ8A, NKTR, APBA3, RNF41, ZIC4, IL1B, TET3, DENND2B, PRKN, ARG1, TIGD7, ARHGAP32, PABPC4L, ZNF17, SGCE, PYCARD, ITPKC, ZRSR2, HES4, PITPNM1, HNRNPUL2-BSCL2, WBP11,
TNFRSF10A, PHACTR1, PHAF1, RAB32, IL21R, APBB1, SCAF11, MAVS, BTK, TDRD9, CORIN, ST14, MEIOC, CDYL2, DDX55, TMEM98, CIB4, RELL2, MYF5, IRAK1, KCTD3, LRRC55, TIMP2, URGCP-MRPS24, H2BC15,
IFT88, GLS, PLEKHH2, NR6A1, PPP2R2A, NACC1, CLASP1, S100A1, DCLRE1B, SPON2, WFS1, TOP3A, TMEM116, NLGN3, CMC4, CENPM, REXO2, MT1B, CD2AP, ZNF16, P2RX4, NCF2, MT-ND4, PSMA4, SLC39A9,
KMT2A, KDM7A, SKAP1, GPR27, DSEL, KATNA1, ARK2N, ZFP57, ANAPC15, RHOB, RIPPLY3, ESR2, PRRT3, GP1BB, IRAG1, IGSF3, RAPGEF6, OR5A2, CCR8, PPARG, F2RL1, UROD, TZMP1, MICOS13, GTF2F2,
ANKRD18A, CREB3L4, SCGN, WNT8A, GXYLT1, C19orf84, ZNG1F, CNTROB, AKR1E2, INTS12, ZNF724, TPPP2, DGKE, APOA1, MT1G, RARS1, WDR35, ATP6V1E2, APLP1, GPANK1, PPFIBP2, CSDC2, SLC15A1, SMYD4, CYB5R1,
COPA, RAI1, FNDC10, VIPR1, PHKA2, MRPS5, DCST2, UBE2U, SUPT20H, KRIT1, GNG2, ZNF703, MISP, BCLAF1, SYCE1L, NDUFV1, MROH7, PCMT1, CCDC34, BTC, RPH3A, NOTCH2, LOC645967, ZNF829, PJA1,
PRAG1, YARS2, ZDHHC4, EIF2S3B, BMP6, RNF207, SURF1, PELI2, HERC6, CEP15, SP140L, MAGI2, XKR8, PRMT9, ERC1, MYMX, TRAJ49, LGI4, EPPK1, FOXJ3, HNRNPDL, EXO1, IGF2BP1, U2AF1, MUC2,
CAPRIN1, PHYH, RBM23, DNAH14, NSMF, MKRN2, MRPS22, RSL1D1, RPS6KC1, DUSP3, CLIP1, ACTN3, ACAD11, ECI2, ALDH1A1, SLC38A11, ACSL6, CALML4, BCL9, PSME2, SPAG16, NOC3L, SSBP4, PITPNA, SRY,
PELI3, EPOP, TMEM92, THEM6, SLC22A16, DUSP23, ARAF, COMMD5, XKRX, GIPC3, WDR83, RPL11, PRPF38B, C14orf119, ARHGAP31, PRCP, MTUS2, SLC30A10, SC5D, TMEM63C, GRIA3, GASK1A, ATOSB, ZMYND15, KRT9,
CSF3, DUOX1, ASNSD1, SOX11, SLC10A1, LRRC71, CPSF7, GNAT1, DDX41, ANKRD28, SMC2, AGPAT3, UPF3A, CAV2, TRPT1, PTPRE, CCDC171, CORO7, IFI44, KAZALD1, TPX2, IGLV2-11, RUFY3, FAM168A, ATP6V1B2,
SMARCD2, NDST3, SLC39A7, B4GALNT3, GPR158, KCNG1, RPL35, NIBAN2, RAP1A, TRAJ41, OTUB2, TMSB15B, FIBCD1, SLC12A1, ZNF462, REM1, NFAT5, ALPP, SRPRA, GGH, PHKG2, DBX1, PCBD1, NRM, MYEOV,
ULK2, MDGA2, RAC2, TMA16, IGFALS, COQ8B, TEX19, GRP, PTCRA, AATF, PTPN9, EPN2, MFHAS1, GALR3, EFCAB6, RILP, RAB36, GXYLT2, ZNF280D, PSMG4, LAMTOR2, DCUN1D1, ZBTB47, ERV3-1, KCTD6,
C2orf76, HMGN1, NDUFS1, NCAPD2, GSN, RBP4, SHANK2, AMACR, PXT1, CSMD2, PEDS1-UBE2V1, CD164, ST3GAL5, CHMP2A, RPEL1, NUDT4, ASXL2, RBM26, TMOD3, SAMM50, MDM4, RNF157, HIRIP3, MRPS15, DOK1,
SPSB2, CHP2, CR1, MIXL1, UPF1, FZD3, CYFIP2, APPL1, TMEM178B, IFT74, MAP3K15, IGLV5-45, ACP3, PTH2R, NSDHL, CD47, ZNF324B, PCBD2, C2orf42, C18orf63, FAM240C, DCAF12, KLK4, ZNF182, PPFIA3,
BABAM2, PTP4A1, MAMSTR, ST6GALNAC3, GVQW3, WDR73, ADAM10, SMAD2, PDE9A, MAP3K9, TREX1, TUBGCP3, BCKDK, FKBP6, TNNT3, PSMD6, AP2A2, DLG5, POTEE, ZSCAN18, CHRM3, IFT52, MYO9B, DNAJC11, TTC23,
GDAP2, PCDH8, KCNK9, OTOG, KCNS3, APELA, ZNF783, TIFA, CWC15, ZNF618, ZNF12, MXD3, SH2B3, SRRM1, RAD21, TBC1D8B, ZMIZ2, RABIF, GLS2, PRDM16, PLEKHF2, PRR11, CFAP97, NKX1-1, SOWAHD,
MIF, TLCD3A, FAHD2A, SYTL3, CD247, LTN1, ERC2, EP400P1, TPBGL, NFE2L3, FAM221B, FZD6, SELENBP1, ZNF609, SPTAN1, SPCS1, ZSCAN31, PHF5A, KIFC3, DRAP1, DUSP11, RFK, ATP6V1B1, SNX4, CLEC20A,
KCNAB3, MAMLD1, MAGOH, MSH2, TM9SF1, KNTC1, RDH11, SNW1, RPS6KA1, NEDD8-MDP1, FSD1L, EHMT2, RPS10, HSD17B8, TSPO, THUMPD3, LANCL3, CASP2, FAM43A, INSYN2A, TMEM158, DGCR6L, NGFR, MARVELD1, KRTAP4-7,
METTL8, ZC3H10, PCDH19, TECTB, HOXC13, SEMA3D, PDS5B, ESRP1, IRF2BPL, CFAP36, HAGH, ANKRD35, SAXO6, SMIM14, ZNF229, HNRNPAB, TNFRSF10D, PRKAR1B, EVI5, DTX3, SYT4, TLL2, RBIS, KLF13, GUCY2D,
NOM1, CEMP1, ZNF738, GLRX2, DIXDC1, LZTS3, TMC5, RBM34, TRIM23, NUDT15, ZBED10P, WSCD2, CIMAP3, NDUFA10, TUBB, PFKFB3, CD276, SLC25A46, KCTD1, CENPK, NDUFB1, ECM2, EBPL, TIMP1, CCDC191,
GSTM1, SLC7A10, PRG4, MIX23, PRDM12, STC2, PTTG2, CZIB, PTPN22, ANXA3, DHODH, NOG, GPBAR1, BAZ1A, TOMM6, ID4, SURF6, GNPAT, B4GALT2, AK8, RARRES1, CYP2E1, LCNL1, ARG2, DDX19B,
CSF2RB, SYDE2, SYCP2L, GOLGA8B, AFG1L, OPLAH, EIF3H, NELL2, SPART, COL24A1, SPIN1, CCDC159, TASL, SLC29A1, STT3A, TRIM6-TRIM34, LIN52, IL1RAP, WBP1, SUOX, RALA, DDX50, MATCAP1, IGLV3-25, MAD2L1,
LNPEP, RNASEH1, INSIG1, PRR29, EHD1, VAMP1, SELENOO, GKAP1, YAE1, RNFT1, ENPP5, IVNS1ABP, CUX1, ADNP, FASTK, ERLIN1, TRIM31, SPINK5, NSG2, GDPD1, PRKCQ, RAP1B, XRRA1, HAUS4, ZBED11,
SCLY, ZNF614, UBXN2B, RTEL1, FLYWCH1, MFSD1, NTN3, CIRSR, CDX1, SPHK1, ZNF343, PPP1R12C, PRRC2A, FEZF1, ODC1, PPCS, GSTZ1, NOC4L, POLL, ZFR, CA9, PTPN13, DPY19L3, SLC16A13, ESPNL,
SLC25A23, FSTL5, ZSCAN32, NTRK3, LGALS3BP, LRP6, PROK2, ROCK2, ZNF133, HOXC6, ATG4C, PSMC1, IDH1, C5orf52, TIMM10, FAM131C, OMG, LIN9, PAAT, RNF128, BMP2K, PSMF1, SLC66A1, GCLC, CCNF,
VIPAS39, ZER1, MEIKIN, MSTO1, TCHP, BMF, LY86, NTF4, USP20, ITGA2B, ZGLP1, ALG3, SMIM19, PPP3R1, HSPA8, RAB27A, DDC, CLIC3, KLHDC2, IFIT2, BCAS4, ATR, RAD54B, CYP4F12, C19orf33,
PIWIL1, POLR3B, ANKRD33, NCOR1, ZNF205, ZNF582, ZBTB6, GPR146, STOX1, CTDSPL2, FGF9, ZMYM5, TINAG, ZDHHC6, CENATAC, VIL1, DNAJC8, SIGLEC1, CDC123, PABIR2, CACNG2, NTHL1, OPTN, CAVIN1, OAZ1,
SAXO2, ARSK, NIPSNAP3A, DZANK1, NAP1L2, CHAC1, OSBPL9, ZNF808, NFKB1, CABP1, DYNLRB1, RGN, CKLF-CMTM1, CES3, ICA1, PGK1, HES1, RNASEH2C, LMOD1, CRB1, ZNF529, STARD7, PDE1B, CKM, LIN37,
CORO1A, SLC17A1, VDAC2, ALG10B, CCDC28A-AS1, CLPTM1, LHX6, RASSF4, ZFC3H1, APOH, IVD, PCBP3, NBPF1, FOXP1, SOD2, OTUD4, YARS1, DRC11, PRH1, PATL2, CLCN2, ZRANB2, RASA1, HIGD2B, RWDD2A,
PRMT5, EHHADH, SLC14A1, TOMM70, PUSL1, LRRC57, EPHB2, NDUFB7, DLGAP4, WDR19, IER3, LTBP2, HOXD1, SSH2, CRISPLD2, P4HB, RCAN2, SORBS1, PEX11B, NDUFS6, SIDT1, PSMD13, U2AF1L4, CBLN2, TRPV1,
MAT2A, ZIC3, PPP5C, HNRNPK, TAB1, CEP170, DEK, IGSF22, SPAAR, TRAF1, XPC, SLC6A14, BAG2, SPMIP10, COL8A2, ZNF334, XKR4, TRMT1L, CLDN9, BDNF, H2AC25, EZR, ARPC3, APOL1, SGSM1,
SHOX, PPP1R27, TSC1, ABI1, TMEM41B, DDX3X, ANKRD40, ABHD11, GATA5, MYO1F, FSTL1, INTU, APBA1, RHOBTB3, ASB3, LACTBL1, RADIL, SF3A1, C9orf43, LRRN2, FLRT2, GARNL3, C4BPA, CCS, DHX29,
ATP2B4, COMMD1, FAM219B, DDB2, PHB2, GUCY1A1, ATG3, LDHAL6A, SERTAD4, EPB41L5, ABCC12, PPIF, TUFM, SLC27A6, CHRNB4, ITPKB, VEZT, POGZ, CFAP157, HMBS, GALNT4, SP7, IGSF23, CSPG5, HVCN1,
ATP5F1D, UBC, EMD, OGDHL, CHRNA1, PEX10, RPP14, PRX, ZNF573, BSND, EOLA1, HCFC2, CEP41, SPNS2, CFAP90, SIRAL1, CNIH3, TMEM37, GPX2, CSF3R, TASOR2, NAPSA, RFPL3, FLNC, SRP14,
KALRN, DDX59, CYP2A7, PLIN5, ZNF568, ZNF540, YWHAB, STEEP1, ANOS1, ITGAD, GCA, MYOM1, RPF2, SEC23A, UTS2B, TOX, ANO4, LAMP2, WDR49, DRAM1, SHROOM1, SVOP, BRDT, CFAP298-TCP10L, TRA2B,
HOXD11, UCHL5, COX6B1, ORMDL2, ATRNL1, TRIM36, POLR2L, SH2D5, ITIH1, FOXD1, DDX39B, SLC22A7, COQ10A, ZNF76, CISH, DUSP2, NCOA6, PIP4K2B, KIFBP, LINC02961, EIF2AK2, LAMC3, EGR2, MFAP3, ARHGEF11,
KYNU, TEX30, INPP5E, CPTP, STX16-NPEPL1, CHRNA3, PEX13, TSLIG3A, MYZAP, CFAP52, EIF2B5, RNF5, SPINT2, SNTB2, FAM234A, GFAP, CDCA3, KIRREL2, CFL2, TPSG1, POU4F3, MSH6, TMX1, OSGIN1, POLE2,
FMNL1, APOC4, CPSF4, SLCO1A2, LILRB1, NCOA5, CCL20, RBKS, ACAN, TRMT6, UBAC2, MIB1, PUS1, DMAP1, AGBL4, CCDC117, TMEM123, MAL2, HMGN3, HLA-F, RIC8A, CYTIP, GML, REG4, MED14,
ZNF688, ATPAF2, ANKH, FMR1, TRMT112, KRTAP10-1, CYB5R4, LRRC1, TMEM40, ZNF705A, OLA1, ADGRF1, R3HDM4, RESF1, COMMD2, GPRASP2, TTC34, NOCT, IGLV11-55, POLG, MOG, KIAA1191, AARSD1, RAD9B, PLGRKT,
UBA3, SCRIB, CLEC14A, ARMC3, SCARF1, SLC35E1, CLSPN, MYBPC1, PSMD9, PNKP, LAMTOR3, PLIN3, POLA1, LZTS1, GPR155, PAX7, CLDN25, CTNNBIP1, PSMB3, TRIM39, EAF2, FAM221A, CLSTN1, CCDC144A, MAP3K21,
RUNDC1, WFDC3, TRBJ2-3, ZNF10, SPATS2L, TNFRSF25, ABCA4, NKAIN1, SLC5A10, ISL2, LAS1L, FBXO11, ZNF280A, GSDMB, EPN1, DLX3, SELENOT, PAPSS2, ANO9, PLEKHS1, PTPRJ, ZNF77, PLEKHG1, SLC38A1, BSPRY,
ZNF408, GREM1, PTP4A3, AMDHD2, BCAS2, RBAK, OTUD7B, LIN28A, USP40, ZFP62, DOK5, GTF2A1L, INTS6, MRPS17, TUBGCP6, HOXA5, MRTFA, ZC3H8, FBXL5, IFT80, PEX7, DCBLD2, CPLX3, SOX14, NXPH2,
LRRC10B, EVA1C, HTR4, ALKBH4, SIM2, UEVLD, CDKAL1, CDCA5, BRD3OS, L1CAM, IQCJ, INSM2, PEX19, TYW5, ARMC10, CDH23, ADA, CMIP, GAK, ANKAR, EDEM1, ALG10, WDR4, OTOS, MBD3,
HPRT1, UBA2, MOB2, KLHL9, FANCE, EVC2, TEX29, ZCCHC9, TRA2A, PPP2R1B, CPHXL, TM4SF1, SCARB2, STOX2, OGFOD3, ARFGEF2, EFCC1, WBP2, MRO, PEX1, AZU1, EMILIN3, EPB41L4B, RFLNA, ATP5F1E,
RASA3, KLHL41, FAM185A, ZNF184, CAPG, OCSTAMP, ARMCX1, NARS2, TUBB4A, NCBP3, NR2E3, FMNL3, GATD3, LHFPL4, MT-ATP6, MIPEP, CPEB4, CENPC, SPATC1, MMP19, RSPO4, CILP2, FLT1, RABAC1, MRAS,
RALGAPA2, FGB, SIT1, PLA2G12A, FKBPL, C2, PUDP, MRPL23, WNT6, CCDC6, WDR43, TRPV4, ZNF660, IL4R, RCAN3, CNPY3, SFXN3, TMPRSS12, SMG9, AP3M1, KIAA0319, NELFE, ACVR1B, MAN2B1, MALT1,
ST8SIA5, PUS10, LASP1NB, MYPN, EPN3, RAI2, ZNF839, EN1, IFIT5, ZDBF2, EEF1AKMT4, MRGPRG, C17orf107, DDX17, RGS9, ARVCF, TEP1, PSMC2, CXCL3, RPL37, NECAB1, PPP4R4, KLHL24, FILIP1, ZNF107,
GNA14, FERMT2, CHRAC1, AP3D1, WAC, RASL12, GATC, SLC3A2, SLC35H1, TMEM239, SHD, MIOS, NAT1, NDRG3, EXOC1, KIFAP3, SNAP25, TRGV1, KIAA0232, CDH5, MUC21, MRPL10, TMCO6, RAB1A, SCOC,
HYAL1, HSCB, LBX1, RO60, SENP6, LSM6, UGGT2, IGLV4-60, ZNF736, CTU1, COLEC12, DHRS3, RNF213, GRIN3B, PADI4, DOK4, PTPA, MIDN, TULP1, HBZ, NIPSNAP3B, HOXB2, BBIP1, CRYAB, AK1,
NUPR1, ZNF511-PRAP1, KCNAB2, KHDC4, SRCIN1, PCK2, NOPCHAP1, FBXW9, TNNI2, PPP2R5D, ZAR1L, MEAF6, TRIB3, SERTAD3, PLAGL1, HGSNAT, CD36, CEP85L, KLK3, PLCD4, UBR5, LMCD1, ZBTB44, NR1H4, FGD5,
KLHL35, OTUD6A, MAP1A, IREB2, GRK6, ITGB3BP, COMMD4, BCKDHA, DPH3, SPP2, ZNF451, FAM25C, GPAM, RPTOR, BCAR3, PEAK1, AK7, NR1H2, TATDN2, NDEL1, ZNF652, CRACDL, FAIM, MMP24OS, FIGNL1,
MADCAM1, MYCBP2, GLRX, ANKRD50, TEKT1, ZBTB46, MEIS2, SLC39A12, RNASE8, DYNC1I1, TNFRSF11A, DCK, DYNC2LI1, PRDM1, GABARAPL2, PDRG1, BMP4, SLC22A1, ERLEC1, GAL3ST4, SLC25A32, EXOC5, MTUS1, NUDT9, UBAP1,
HYOU1, RDH5, LDOC1, BRINP3, RNF167, DBH, STH, SLC35E2B, IPO9, ARMCX2, TRIP12, LTA4H, SPACA3, MIR1915HG, RAB11FIP1, BATF, XRN2, ELANE, DCDC2C, ZNF701, ALDH1A3, TUBB4B, ABCD3, FIGLA, KDM1B,
ATXN1, SH3BGRL, PPP2R5C, STOML2, TADA3, CLPB, ZNF778, PRPF38A, CHCHD5, INAFM2, ME3, FDX1, SLC2A5, MCRS1, EFCAB5, HMGXB3, OLFML3, H2BC9, TNNI3K, RNPEP, TM6SF2, IRF2BP1, SLC30A1, ATP5F1B, SUPT6H,
IRX5, KDM5C, ZNF32, FYB2, SART3, CNTNAP2, CFAP300, MPP7, GRIFIN, ALG1L1P, DMTF1, DCTN3, TCAP, POLH, FMO4, GPR62, BRPF3, TGM6, BORCS7, NFE2L1, STK11IP, SEPTIN9, TDH, NEK2, HSD17B10,
DBF4B, TRMT1, HOMER3, DRG2, SLC38A6, SPIB, DOK3, TUSC3, DNAJC1, DPP3, SACK1C, REPS1, NCKAP1L, MESD, KIF18B, ABI2, MYD88, POLR1D, TSPAN6, CMTM4, LRIF1, VANGL2, RHPN1, PTCHD1, EN2,
RPGR, DACT2, BEND3, ARFGAP3, HASPIN, TSLIG1, DCC, DNAL4, SLC60A1, MMP17, MAPDA, ZC3HC1, TRAM1L1, HNRNPUL1, GCSH, LYPLA2, MYBPHL, RNF34, YIPF6, MORC1, PRR35, FAM120B, ZNF287, DEFB110, KCNK13,
CBX5, MAPK1IP1L, HSPA9, BFAR, DPY19L2, PYROXD1, PARP16, CCNL2, CDCA7L, TEAD1, PLAAT4, USH1G, ARID4A, PDZD11, HIGD2A, PM20D2, COL14A1, DDX60L, RAB3B, HSD17B7, PAFAH1B2, VNN1, BAALC, MLNR, LYSMD1,
TRIM29, SPTSSA, IL1R1, ZSCAN1, FBLN7, CNTNAP5, PNPLA6, PLK4, SENP1, GOSR2, FEM1C, RPP25L, SLC15A3, GP2, ZNF512, ZNF197, KDSR, KRT7, RCOR2, IQGAP1, TRIM74, HRK, TDP2, FAF2, GIN1,
RAD23B, DOCK10, IGBP1, THRA, C9orf57, UNC5CL, LDLRAD1, NAT14, DMWD, RAF1, TOP1, TNKS2, KRTAP5-7, FAM86B2, IL27RA, TUBA1A, PRXL2B, PBX2, SYN2, CYB5R5, S1PR2, UPB1, KDM2A, LRRC9, USP21,
SDR16C5, RFPL2, PFN4, F10, ZNF711, LCN8, ALKBH3, TET1, AKR1C2, KCNA3, ARID4B, AKT1S1, MPV17L, SCML4, DPH5, SLC6A19, DENND6A, WDR54, CEP68, PI4KA, ZNF419, SUV39H2, PICK1, WASHC2C, DIPK1B,
DECR2, H2AC20, TMEM208, BHMT2, PDGFD, EEF1B2, PHGDH, NF1, LACTB, LY6G6E, LRBA, MFAP2, STRBP, CENPN, PLEKHG4B, ZNF765, HTR2A, LSM14B, NSUN2, METTL18, TNPO2, CA11, IL11, MKRN1, CFAP53,
CSHL1, NICN1, ITGA1, RNF186, SOX8, NDUFA2, PLA2R1, ARL5B, CPB2, ZNF460, CD40, POLR2C, KCTD18, SPATA6L, TSSC4, CD4, MARCHF1, AKAP6, TPI1, ADO, ACBD7, APAF1, GREM2, PFKM, HOXC12
